Disease: combined oxidative phosphorylation deficiency 30
Species: Rattus norvegicus
Database: Rat Genome Database disease ontology annotations
Description: A combined oxidative phosphorylation deficiency that has material basis in homozygous or compound heterozygous mutation in the TRMT10C gene on chromosome 3q12.3.
Identifier: DOID:0111471
Synonyms: COMBINED OXIDATIVE PHOSPHORYLATION DEFECT TYPE 30; COXPD30; TRMT10C-RELATED CONDITION
Parent terms: is a autosomal recessive disease; is a combined oxidative phosphorylation deficiency
Evidence codes: ISO sequence orthology

Genes annotated directly (1):
- Trmt10c (tRNA methyltransferase 10C, mitochondrial RNase P subunit): ISO from OMIM; ISO from ClinVar PMID:27132592
